Organism: Homo sapiens
Source: Harmonizome dataset PFOCR Pathway Figure Associations 2024
Set type: pathway
Association: protein-pathway associations extracted from figures in published literature
Measurement: association by literature curation

Genes (10):
- FOXA1 (forkhead box A1)
- GFI1 (growth factor independent 1 transcriptional repressor)
- WNT1 (Wnt family member 1)
- ALX1 (ALX homeobox 1)
- SHH (sonic hedgehog signaling molecule)
- SNAI1 (snail family transcriptional repressor 1)
- KIF15 (kinesin family member 15)
- ETS1 (ETS proto-oncogene 1, transcription factor)
- ELF3 (E74 like ETS transcription factor 3)
- NODAL (nodal growth differentiation factor)

Set: PMC11076791__F4
Proposed regulatory network (Pathway Figure Optical Character Recognition, )
Study: PMC11076791
Link: https://pfocr.wikipathways.org/figures/PMC11076791__F4.html
